nurd complex
Homo sapiens, Harmonizome dataset COMPARTMENTS Text-mining Protein Localization Evidence Scores

An approximately 2 MDa multi-subunit complex that exhibits ATP-dependent chromatin remodeling activity in addition to histone deacetylase (HDAC) activity, and has been shown to establish transcriptional repression of a number of target genes in vertebrates, invertebrates and fungi. Amongst its subunits, the NuRD complex contains histone deacetylases, histone binding proteins and Mi-2-like proteins. (Gene Ontology, GO_0016581)

Set type: cellular component
Association: protein-cellular component associations from automated text-mining of biomedical literature
Measurement: association by text-mining

Genes (190):
CHD4, MTA1, MTA2, MTA3, HDAC1, ZFPM1, RBBP4, HDAC2, CHD3, GATAD2B, HDAC9, GATAD2A, SIN3A, CDK2AP1, MBD3L1, RCOR1, MBD3, BCL11B, HIC1, MBD3L2, SALL1, SETDB1, KDM1A, PCCA, ZNF521,
ZFHX4, SMARCA4, SMARCA2, EBF1, RBBP7, ZGPAT, ZNF827, H3-7, H3-3A, H3-3B, PHF6, ZFPM2, PIMREG, GFI1B, NCOR1, FOXK1, MBD2, NANOG, BCOR, PIAS1, TRIM27, GIGYF2, CCL14, CARM1, KLF1,
FOXP4, HDAC3, NAB2, PRMT5, FOXK2, FOXP1, PIAS2, ACTL6A, E2F7, TBX18, EOMES, MYB, APPL1, EGLN2, TBX20, DNAH8, ESR1, ATOH1, L3MBTL2, LAMTOR2, SALL4, NPRL3, PIAS3, TRIM28, LECT2,
NAB1, PPP2R1A, RNF168, MECP2, PRMT7, ZNF217, LMO2, TRIM24, ZNF423, EGR2, SAE1, TP53, ARID1A, PHF21A, EGR1, SUV39H1, PHF19, RPL26L1, ELF5, TET1, KDM3A, RNF8, SMARCA1, MECOM, TAL1,
MYCBP, KLF10, GBX2, KMT5B, CTBP1, SETD1B, CDX2, SMARCA5, BCL6, WDR77, ZBTB7A, SAP18, DCAF1, KDM5B, CITED1, SIN3B, HNMT, H4C15, H4C5, H4C3, H4C8, H4C9, H4C2, H4C11, H4C12,
H4C4, H4C1, H4C13, H4C14, H4C6, H4C16, HDAC5, RUVBL1, SAP30, ZNF222, CDKN1C, KDM5A, MCRS1, CIDEB, IKZF1, RPL26, HBG2, TRIM10, ARID1B, TAF1L, TRIM26, PAX5, AKR1C4, ATRX, TRIM15,
CBFA2T3, MAF, CDKN1A, CDH3, BAZ2A, TTF1, GATA2, EZH2, DNMT1, UBA2, HARS1, SETD1A, CDH1, HDAC4, FOXH1, SIX2, RAD21, BCL11A, LDB1, MAT2A, RNF2, KAT7, TIPIN, MORF4, EGLN3,
RSPO1, EHMT1, SMARCE1, TDG, CHD1L, TAF1, TCF12, EWSR1, THBS4, EGR3, PAX2, WIPF2, PLAUR, PELP1, SENP1
